Gene list: let-502
Species: Caenorhabditis elegans
Database: WormEnrichr library Gene Interaction Hubs BioGRID 2018
Set type: interaction partners of the named gene

Genes (11):
- bar-1 (Beta-catenin/armadillo-related protein 1)
- clk-2 (Telomere length regulation protein clk-2)
- daf-2 (Insulin-like receptor subunit beta;Protein kinase domain-containing protein;receptor protein-tyrosine kinase)
- egl-15 (Myoblast growth factor receptor egl-15;receptor protein-tyrosine kinase)
- let-23 (Receptor tyrosine-protein kinase let-23;receptor protein-tyrosine kinase)
- let-60 (Ras protein let-60)
- let-756 (Protein let-756)
- sel-12 (Presenilin sel-12)
- sem-5 (Sex muscle abnormal protein 5)
- sma-6 (Serine/threonine-protein kinase receptor sma-6)
- sos-1 (Son of sevenless homolog)
